Organism: Homo sapiens
Source: miEAA, GO Annotations indirect mature

microRNAs (3):
- hsa-miR-328-3p
- hsa-miR-335-5p
- hsa-miR-503-5p

microRNA set: negative regulation of cardiac muscle tissue development (GO:0055026)
